Disease: mastocytosis
Species: Drosophila melanogaster
Database: Alliance of Genome Resources disease annotations
Description: A heterogenous group of disorders characterized by the abnormal increase of MAST CELLS in only the skin (MASTOCYTOSIS, CUTANEOUS), in extracutaneous tissues involving multiple organs (MASTOCYTOSIS, SYSTEMIC), or in solid tumors (MASTOCYTOMA).
Identifier: DOID:350
Synonyms: Mast Cell Disease; Mast-Cell Diseases; mast cell hyperplasia; Mastocytoses
Parent terms: is a skin disease; is a Connective Tissue Neoplasms; is a leukocyte disease
Evidence codes: IEA electronic annotation

Associated genes (1):
- Pvr (PDGF- and VEGF-receptor related): implicated via orthology, IEA based on KIT (Hsa)
